Gene list: DDC
Species: Homo sapiens
Database: Harmonizome dataset Pathway Commons Protein-Protein Interactions
Description: dopa decarboxylase (aromatic L-amino acid decarboxylase). The encoded protein catalyzes the decarboxylation of L-3,4-dihydroxyphenylalanine (DOPA) to dopamine, L-5-hydroxytryptophan to serotonin and L-tryptophan to tryptamine. Defects in this gene are the cause of aromatic L-amino-acid decarboxylase deficiency (AADCD). AADCD deficiency is an inborn error in neurotransmitter metabolism that leads to combined serotonin and catecholamine deficiency. Multiple alternatively spliced transcript variants encoding different isoforms have been identified for this gene. [provided by RefSeq, Jun 2011] (NCBI Entrez Gene Database, 1644)
Link: http://www.ncbi.nlm.nih.gov/gene/1644
Set type: interacting protein
Association: protein-protein associations from low-throughput or high-throughput protein-protein interaction data
Measurement: association by data aggregation

Genes (3):
- AR (androgen receptor)
- RELA (RELA proto-oncogene, NF-kB subunit)
- ATF6 (activating transcription factor 6)
